HOXD3 (homeobox D3)
Homo sapiens, ChEA3, GTEx co-expression library

Content: the 300 genes whose expression follows the factor's most closely across GTEx samples

Co-expressed genes (300):
HOXD4, HOXD8, HOXD9, OSR2, TMEM200B, BNC2, HOXA11, SYTL4, HOXD10, TCF23, WT1, FRMD6-AS2, DIO3OS, RERG, HOXA6, WT1-AS, NFATC4, EMX2, SULF2, PTGER3, IGFBP5, TTC28, MED12, TSHZ3, CALHM2,
HOXD11, ISLR, TMEM200A, HOXA10, SMARCE1, TSHZ2, RIPOR3, PGR, TBC1D2B, PBX1, RSPO1, NR2F2, ESR1, RAP2C, BNC2-AS1, DENND2B, ADGRA2, EPHB4, UBE2Q2P1, NR2F2-AS1, VPS13B, FBXL7, LRRN4CL, RYK, HOXB7,
TGFBR3, SETMAR, GPR161, STK3, SPART-AS1, SNCAIP, DCHS1, PTK7, GAS1, SOX13, IL17RD, GLI3, NPHP3, RAI2, CNTLN, HOXA-AS3, DNM3OS, TMEM18, COL6A1, EVC2, FKBP7, ADAMTS9-AS2, LEPROT, ARNT, HOXC5,
ZNF665, ADAMTS5, PDGFRA, RPL23, LINC02310, EPS8, FRMD7, PDGFRB, FOXL2NB, CDKL1, ADAM33, TSPAN4, SLC37A3, ST13, HOXC6, CDKN1C, PABPC5, MXRA8, SMAD5, RPL5, ATP11C, TCEAL4, BTN2A3P, NXNL2, CRTAP,
GLI2, HNRNPA0, EVC, BST2, TULP3, CLSTN2, EMX2OS, ZNF618, C1GALT1C1L, DIPK2B, OLFML3, RPL10, RAB3IL1, ZNF559, HCG11, FOXL2, POGLUT3, EEF1A1, TNS2, EXT2, PRKD3, CEP135, TRIB2, GNG11, PHF3,
RPS8, SUPT20HL2, ANGPT4, TIMP2, COL5A1, RAPGEF3, PRLR, SPART, EMILIN1, WDR75, PEAR1, DAB2, TCEAL1, RAB34, AR, ZFTA, CHST14, CYYR1, DTWD1, DET1, COL6A2, NID1, TCF7L2, EHD2, SENP7,
PML, GOLGA6L4, ZNF558, BMP1, ANGPTL2, RBMX, CPXM1, SCAF8, SYDE1, NEURL1B, SERPINF1, LAPTM4A, TMEM138, MEX3A, PXDN, COMMD6, MSH6, DDR2, GABPA, ZFX, HNMT, VGLL4, LZTS2, IGFBP4, TRIM4,
HDAC7, ZNF354B, EBF1, LINC00908, SGCE, C1S, ZMYM1, KIRREL1, SEC11A, PRDM5, ZNF516, HNRNPA1, ZNF496, CEP120, LINC01391, CAVIN1, TAF1, LIMA1, SNHG32, CCDC50, KIF7, SRRM1, RPL22, PLEKHH2, DNAJC5,
RPL3, ANGPTL1, ZBTB8A, ICE2, IFT52, GATAD1, AMMECR1L, ZNF333, SH3BP5, L3MBTL3, LATS1, REV3L, RPL13A, ANAPC4, SUPT20HL1, SH3PXD2B, PRP4K, ESYT1, ZNF783, TMEM218, ZNF503, TMEM98, VAT1, PCOLCE-AS1, PBRM1,
INVS, NEK9, RPS20, RAP2C-AS1, FGD5, TCF7L1, ZNF300, CDK4, MMRN2, HOXB6, FGF10, PDGFC, TRPC4, MMP14, MAMDC2, TCEAL9, SNTB2, MAP7D3, NRP1, PODN, WDR81, PKN2, CTTN, ADGRL4, ADCY3,
ZNF354C, LGALS1, STAG1, IRS1, WDR27, DNAJC13, FBXO17, ECE1, NRK, MRGPRF-AS1, HIC1, DUBR, EIPR1, CPZ, ALDH1A2, SOX4, CCDC14, ZKSCAN8, TPT1, PRIMPOL, ABRAXAS1, TBC1D19, NUP160, ADCY4, RBM43,
ADAMTS19, CD81, MDK, DVL2, CACHD1, KCNG1, SRSF4, PPIL4, TACR1, DESI1, KLHL13, RPS11, ZNF311, GAS1RR, PCDH18, RPL7, SNX9, LINC01139, PKDCC, KCNQ1OT1, RPL10A, PCDHB3, CGGBP1, REM1, GREB1
